Organism: Homo sapiens
Source: Enrichr library Rummagene signatures
Set type: gene sets mined from supplementary tables of open-access papers
Resource: https://rummagene.com/

Labelled down (52):
AKAP1 MUC3A RAPGEF5 OLFM2 IGF2 MLPH MUC3B PPM1M CDK18 MTERF4 CA12 FGD3 PAQR4 ERG28 NEURL1B KCNQ2 ADAMTS14 RNASET2 RUMY1 ID1 RMI2 CCNF POLR3K CDCA3 ADAM19
MYADM CALHM2 NXN TEDC1 RUMY4 LRRC45 LRP8 EHBP1L1 INCENP E2F2 CDC25B MARCKSL1 PDE4A GMPR CSPG4 KSR2 CTDSPL PTMA RCCD1 PRSS16 DNMT3B FOXRED2 PACSIN3 MEGF6 EIF4EBP2
RUMY2 RUMY3

Gene list: PMC7994202-41388 2021 1708 MOESM4 ESM.xlsx-Suppl Table 1B-Genes Down Regulated In miR-200b C Low
Study: PMC7994202
